# Ccnd1

Organism: Rattus norvegicus
Source: miEAA, miRTarBase mature

microRNAs (4):
rno-miR-16-5p, rno-miR-26b-5p, rno-miR-322-5p, rno-miR-34a-5p
